GO term: natural killer cell proliferation
Species: Rattus norvegicus
Database: Gene Ontology annotations
Description: The expansion of a natural killer cell population by cell division.
Identifier: GO:0001787
Synonyms: NK cell proliferation
Parent terms: is a natural killer cell activation; is a lymphocyte proliferation
Aspect: biological process
Evidence codes: IEA electronic annotation; ISO sequence orthology; ISS sequence or structural similarity

Genes annotated directly (5):
- Elf4 (E74 like ETS transcription factor 4): involved in, IEA; ISO
- Emp2 (epithelial membrane protein 2): involved in, ISS; ISO
- Kctd9 (potassium channel tetramerization domain containing 9): acts upstream of or within, ISO
- Slamf1 (signaling lymphocytic activation molecule family member 1): involved in, IEA; ISO
- Slamf6 (SLAM family member 6): involved in, ISO
